Transcription factor: MYOD1 (myogenic differentiation 1)
Species: Homo sapiens
Database: TransmiR v3, literature

Activated microRNAs (10):
- hsa-mir-378: PMID 21471220
- hsa-mir-1-2: PMID 15951802, 20956382
- hsa-mir-182: PMID 26234681
- hsa-mir-150: PMID 25435958
- hsa-mir-133a: PMID 18619954
- hsa-mir-1-1: PMID 15951802, 20956382
- hsa-mir-206: PMID 18619954, 20956382, 26272918
- hsa-mir-1: PMID 18619954
- hsa-mir-501: HEK-293T, ChIP, Luciferase reporter assay; PMID 31212688
- hsa-mir-22: PMID 27569217
